Organism: Homo sapiens
Source: ChIP-Atlas target genes
Method: ChIP-seq peaks within 1 kb of the transcription start site, averaged over public experiments; at most 1,000 genes are listed

Genes ranked by mean peak score (1000):
NPAS4, IQSEC3, RAB37, HTR5A, XKR7, QTRT1, BARHL1, INSM2, COMMD9, CPLX2, MTFR2, MAPK8IP2, SCFD2, FANCD2, IPO4, SHQ1, GBA1, WFDC3, DNTTIP1, WASHC2C, MCOLN1, COMMD4, VPS33A, GRN, CHGB,
HMGB1, RNF166, CTU2, UTP25, RRP12, TRMT6, MCM8, PCOTH, MIPEP, RABL2B, L1CAM, KIF3B, SHCBP1, FBXW9, TTF1, CENPW, ATP6V0D1, PBK, CCDC150, EDC3, G6PC3, COG7, MFSD1, AP3D1, WASHC5,
NSMCE2, MRPL27, EME1, KLHDC4, CELSR3, CEP55, TFIP11, CRNKL1, CFAP61, LRRC59, RTF2, IQGAP3, NEK10, DHX37, CWC25, RAD54L, FKBP1A, NTSR2, PUS1, FCF1, AREL1, WASHC2A, TTF2, CDC6, CDC20,
BUB1B, KIF15, KIAA1143, POLQ, SEC14L1, CKAP2L, POLD3, CPEB4, CCDC30, H4C4, TPH2, BIRC5, NME1-NME2, NME1, IRF9, TMEM186, PMM2, MMUT, CENPQ, MYBL2, ACOX3, BLM, KLHL12, SPRYD4, UGGT1,
H4C12, ZFYVE1, GPN1, CCDC121, NUDT1, MRM2, SLC38A7, C2orf69, CDK5RAP1, CCNB1, SLC39A3, ACTR6, NEURL2, CTSA, ULK4, DLGAP5, ZAR1L, GLRA1, BRCA2, VTA1, NMBR, ZNF530, KIF18B, CCDC28A, CCNA2,
NUDT15, TCF19, CCHCR1, TTK, EBNA1BP2, CFAP57, CCNB2, NUF2, TSR3, GNPTG, FANCI, MMP24, TOR1A, RMI2, SPEF1, PLK1, KIF20A, BRD8, CEP128, LHFPL5, TRIP4, BLOC1S1, UTP15, ANKRA2, MARCHF8,
UTP20, VAC14, PHOSPHO2, CFAP210, SPNS1, PRCP, DDIAS, METTL1, EEF1AKMT3, XRN2, NET1, STAT1, STMN3, NOL10, EIF2S1, ATP6V1D, KNOP1, ZNF688, BUB1, UBA52, TICRR, BRCA1, TROAP, TMEM208, FBXL9P,
LOC112694756, HEXA, GINS1, H4C15, H4C14, RNASEH1, IFT172, FAAP24, CEP89, CYB5R4, LOC101928764, TIAL1, SGO1, SUPV3L1, EXO1, AXDND1, TAF13, SLX1B, SLX1A, BOLA2B, BOLA2, CHRM4, AAR2, KIF23, C1orf159,
FBXO32, TOPBP1, TF, VGF, SGO2, ATP6V1H, ZNF23, AURKB, DSN1, MAD2L1, VRK1, CHRNB2, TRIM37, SLF1, KIAA0825, WDR4, NOL8, FAM110A, CENPP, CCDC86, ZNF497, MCM10, KIF2C, ANKRD42, SLC25A26,
RPS7, HAUS5, TNFRSF21, POLL, DPCD, TAF11, ANKS1A, ZFPL1, CDCA5, EXOSC5, BCKDHA, ODF2, BAIAP2, NDUFAF5, ESF1, CFAP263, DBF4B, LSM5, HPCA, CEP162, DDX19A, GTF2H3, EIF2B1, UBL5, RBM45,
RBL2, WIPI1, IFT56, CDC25A, AP5Z1, BOLA2-SMG1P6, TMEM181, TM9SF1, XRCC2, NEIL3, ZKSCAN4, MTHFD1L, DAD1, AARS2, H4C3, STK4, CLCN7, ZNF26, NAPA, SNAPC5, IFT54, CCDC137, IFT38, SCAMP5, GPATCH4,
DNAJC24, DCDC1, KICS2, LDAH, RBM19, CDC25C, MORN2, DHX57, TDP1, SMIM5, EFCAB11, SMC6, GEN1, PLEKHM3, HERPUD1, APOL2, H4C2, PPIH, MDN1, MKS1, RPL27, C5orf34, SKIC2, NOP9, NELFE,
DHRS1, NOL6, MED27, C16orf46, SVOP, DNAJC25-GNG10, DNAJC25, TMEM230, HEATR1, DPH1, WDR90, USP2, METTL3, CATSPERG, PSMC3IP, FAF1, ZNF350, THOC5, PGBD4, EMC7, IARS1, CCDC92B, RUMY3, VPS53, MEA1,
KLHDC3, ZNF529, ZNF382, FANCM, DUS2, DDX28, ZSCAN16, TRIAP1, POLR2C, KLHL18, KIF9, NOC4L, IQCH, DDX51, AAGAB, PINX1, NUP107, DHDDS, REXO5, ERI2, TEDC2, EXOC2, SCNM1, LYSMD1, STAU1,
DDX27, TOM1L2, DRC3, ABCF1, ZNF721, PIGG, NLE1, LONP2, ABCC11, CCDC146, KDM2A, C6orf89, ZNF92, STK36, RNF25, LENG1, BCAS3, NPPB, GPATCH3, TBC1D16, NAGK, CCDC40, BDP1, PNO1, SCRT2,
SLC39A11, RNF40, CFAP119, GINS4, METTL15, KIF18A, ZNF593, C1orf232, PSMB2, TRAIP, NCOA5, KIFC1, PRIM2, FAM161A, CDK7, NAT10, E2F4, SKA3, MRPL57, PBRM1, GNL3, FOXJ1, VMP1, TTLL1, PTRH2,
SACK1D, SLC35H1, TMEM234, EIF3I, TSFM, TIGAR, PGBD5, DYNLL1, DEPDC1, SNRPB2, SKA1, ESCO2, UBXN6, SNRNP200, PES1, TMEM140, SNF8, OSER1, NAGPA, NCAPH, HJURP, E2F3, FASTKD1, TRMT1, MKI67,
TOMM40, SF3B5, ATIC, DDX18, FAM219A, DNAI1, TRMT61B, EFTUD2, DNAAF19, CDK1, POLR2K, THADA, MIS18A, TIMM10, COPS8, TSSK6, NDUFA13, MRPS16, KCTD5, POLR2J3, PNPT1, ZNF696, E2F1, NEK2, FBXO5,
DCLRE1B, BRMS1, AP4B1, NOP16, HIGD2A, HROB, SLC38A12, NAT9, TAF3, PRKAR1B, ALMS1, ABCC6, EDEM2, STOML2, RABL2A, PSMD3, SRGAP2C, RAD9A, RUMY2, GMCL1, STIL, SNRPC, SETD6, OSGEP, APEX1,
TBL3, EFHC1, ZNF461, RFC5, PRADC1, DYNC2LI1, CCT7, TEKT1, MTCH1, SECISBP2L, WDR25, WARS1, SEZ6, RPL35A, DRC9, NIFK, COX16, ABT1, ZNF778, TRIP13, BRD9, PDE4C, MRPL44, MAP3K7, ABHD4,
RABGGTA, LLPH, UBFD1, FLAD1, EARS2, ZGRF1, NUFIP1, LARP7, GPALPP1, GFM1, SPC24, CFDP1, WDHD1, SOCS4, IDH3B, TOP1, NOL7, SRRM3, HASPIN, TOX4, RAB2B, CFAP43, THAP10, LRRC49, C8orf82,
REEP4, TIMM23, GTSE1, SLC25A16, RFT1, CLN3, CUL9, PPIL4, CFAP69, RSRC1, LIG3, CTNNBL1, MRPS10, DZIP3, CIP2A, USP30, CMTR1, ZNG1B, SMC2, SCP2, POMZP3, NUP42, RIMOC1, VPS11, NSUN6,
H4C5, CSNK1G1, GOT2, CEP135, CDADC1, METTL2A, TRMT44, LONP1, CATSPERD, MYBL1, AUNIP, NIP7, DBNL, COG8, RHBDD2, OPA1, NUDT2, KIF24, TASP1, OGDH, THOC3, C19orf53, STK11IP, FYRD1, PPID,
YARS1, S100PBP, TSPAN10, NPLOC4, RECQL, GOLT1B, TADA2B, CFAP184, SYS1, ATP5MC1, RRS1, NAT8, MARS2, ZNF142, BCS1L, ZNF528, SRA1, NAA40, CEP112, LTV1, LAP3, BICDL1, ZNF165, WDR12, CARF,
PARG, CCNDBP1, TK1, KNL1, CARS1, DIAPH3, ZNF791, ZNF490, ZBTB9, VARS1, SNAP25, ZSWIM1, MYBBP1A, EXOSC6, ABCB6, NUP93, F7, RUNDC1, PTGES3L-AARSD1, PTGES3L, WDR55, SCRT1, PEX19, PACSIN2, STX8,
NUP35, CFAP52, LIAT1, TTC23L, HEATR5A, ZNHIT6, PPP1R11, HIF1A, PHKG2, UTP4, DERPC, CHTF8, URB1, RAD51, POLR3F, INTS12, GSTCD, DZANK1, WDR81, NRL, TPP1, PDCD11, ATP5MK, RAD18, UQCC1,
ZNG1A, POLR1H, MTERF1, SPAG16, KATNA1, APTX, SRFBP1, ZNF501, MRPS21, ATAD5, ADPGK, CFAP20, SUPT5H, BIN3, IMP4, EIF2B3, VMA22, OSBPL7, QTRT2, CCDC191, FASTKD4, SUMF1, PPIL3, NIF3L1, NCAPG,
TBP, PSMB1, LRP2BP, CCDC34, ANKRD37, SP140L, GGA2, CFAP53, TAF2, TTI1, RPRD1B, NPHP1, NDUFS3, KBTBD4, EEF1AKMT4-ECE2, EEF1AKMT4, ATR, ALG3, ZMPSTE24, THUMPD1, STK32C, SKA2, PRR11, NRAS, LRRC27,
MOGS, SPC25, LOC389831, SRGAP2, RUMY1, COASY, CEP152, SAR1B, GID8, DRC4, DIDO1, SPACA9, AK8, SRGAP2B, RUMY4, RTKN2, RBKS, BABAM2, VPS25, USE1, RTTN, PARPBP, NUP37, COMMD1, EPHA10,
WDR46, PFDN6, FZR1, TTC27, UBOX5, PARL, LARS2, FASTKD5, DYNC2I1, TTLL11, NRSN1, ENDOV, CRLS1, UBXN11, SNRPD1, ASPM, RRP8, ILK, H4C11, TPRKB, RRN3, RFC3, VPS18, TTC5, SAP30BP,
RECQL5, DNAAF11, ATG7, NSUN5, SURF6, SMG8, STX16, SLC25A14, SF3B6, FAM228B, YIF1A, SF3A3, TMED8, SAMD15, TPRA1, TM4SF5, MCM2, CHMP4A, ELMOD2, TOMM5, HM13, CCZ1B, LAMP1, PSMB10, MOB4,
YWHAE, WDR74, CFAP54, EMC8, COX4I1, HPS5, GTF2H1, CIMIP5, PPAN-P2RY11, PPAN, CSTF1, AURKA, PSMF1, HPCAL1, CNPY3, RPL24, B3GAT3, AGFG2, ZBTB49, MRPS2, MOK, MARS1, LYAR, FBXL20, PIERCE1,
ARHGAP9, SDAD1, SCRN3, CIRSR, ATAD3B, GTPBP10, UFSP2, ANKS4B, SLC35E1, PDPR, URB2, TCF20, TAF5L, CLP1, ZNF460, USPL1, TPX2, SLC30A6, ERLEC1, ASB3, DHX16, ZNF805, TTPAL, RIN1, PSMD9,
NDUFB3, HPD, HYCC2, SYNRG, OSBPL2, NEMP1, NDUFAF1, MTIF2, KPNA2, GRM2, ALG1, ZNF766, SYF2, STK16, GLB1L, ZWINT, RPL23, YPEL5, INPP5K, DNAJC16, GNL2, CFAP410, MANBAL, TVP23B, LRRC57,
HAUS2, STAT3, WDR53, FBXO45, EIF3CL, EIF3C, RAD54B, ZBED11, MIEN1, ERICH1, DHX33, DDX41, OTUB1, H4C8, SYNJ1, SF3A1, CCDC157, ATG16L1, VPS33B, RPF2, BRAP, ACAD10, TTC16, PTRH1, NDC80,
METTL4, UROD, RABL3, HECTD3, GTF2E1, ZNF205, TOMM6, TEFM, TAMM41, CYLD, WWP2, DDX21, DUS3L, SGTA, MFAP3, FAM114A2, CLEC16A, TCIRG1, MCCC1, ABHD16A, UMAD1, PAK1IP1, FITM2, C6orf52, RFC1,
MRPS18C, HELQ, CHMP1B, WDR45B, RRM1, MEIS1, DHODH, NDUFV1, CCNL1, PPP2R3B, SLC60A2, EIF2B5, GAR1, PSMC4, ATRN, TTC32, MRPL10, LRRC46, GCDH, CDIN1, DCXR, FDX2, NUP54, MAP4K1, EIF3K,
E2F8, GDAP1L1, FAM120B, NME7, MIA3, BLZF1, SCFD1, IFT52, ZNF622, NECAP2, PEX3, AP3S2, ADAT2, SHC1, CKS1B, ZNF221, PTPN1, POC1A, HINT3, MUL1, ZNF468, PRC1, UCKL1, ROMO1, NFS1,
MITD1, ZZEF1, VPS41, RPS27L, CYB5D2, ATG5, ZNF256, TAF5, NDUFA2, IK, CIAO2B, CES2, SNRPE, DDX19B, AARS1, XPO5, POLH, NR1D1, PPP2R5B, MFF, ITPR1, YEATS4, MRPS17, SP110, TNRC6B,
RPUSD4, RECQL4, PEX12, LRRC14, SIRAL1, ZGPAT, TMCO1, PSMD14, DPH2, ARFRP1, KNSTRN, RHOT2, MRPL24, DNAJB2, SENP2, GPATCH1, CENPH, ASF1B, CENPF, SSNA1, OSGIN1, EPOP, AOPEP, ANAPC2, ZNF572

Factor: SAP130 (Sin3A associated protein 130)
